Organism: Homo sapiens
Source: Harmonizome dataset InterPro Predicted Protein Domain Annotations
Set type: protein domain
Association: protein-protein domain associations by sequence similarity to domain signatures
Measurement: association by computational motif search

Genes (7):
- MIS18A (MIS18 kinetochore protein A)
- OIP5 (Opa interacting protein 5)
- YPEL1 (yippee like 1)
- YPEL2 (yippee like 2)
- YPEL3 (yippee like 3)
- YPEL4 (yippee like 4)
- YPEL5 (yippee like 5)

Gene list: Yippee/Mis18
Link: https://www.ebi.ac.uk/interpro/entry/IPR004910
